Organism: Homo sapiens
Source: Harmonizome dataset DisGeNET Gene-Disease Associations
Set type: disease
Association: gene-disease associations curated from genetic association studies
Measurement: genetic association by data aggregation from genome-wide association and other genetic association studies

Genes (13):
COMT PRKD1 STX1B KCNA6 NKX2-1 SGCE CACNA1A PRRT2 SLC2A1 KCNA1 CHRNA4 KCNA5 PLEK

Gene list: Paroxysmal Kinesigenic Choreoathetosis
Link: https://www.disgenet.org/browser/0/1/0/C1868682
